Child Development Deviations
Homo sapiens, Enrichr library DisGeNET

Set type: genes associated with a disease
Resource: https://www.disgenet.org

Genes (23):
ARFGAP1, AS3MT, CAMKMT, CBL, CHRNA4, CNTN4, DOCK8, DRD2, KCNQ2, KCNT1, LRP2, MECP2, NANS, NTRK2, PMP22, PNKP, PTEN, SHANK3, SLC2A1, SLC33A1, SLC4A4, SLC6A8, STAMBP
